# EFE184-endometrium

Organism: Homo sapiens
Source: Enrichr library Achilles fitness
Set type: genes whose shRNA knockdown changes the fitness of a cancer cell line more than in other lines
Resource: http://www.broadinstitute.org/achilles

Fitness increased (68):
- ADGRF1 (adhesion G protein-coupled receptor F1)
- ANAPC2 (anaphase promoting complex subunit 2)
- ARHGAP15 (Rho GTPase activating protein 15)
- ARID1A (AT-rich interaction domain 1A)
- ARL1 (ARF like GTPase 1)
- ATXN7 (ataxin 7)
- C19orf48P (chromosome 19 open reading frame 48, pseudogene)
- CAPN12 (calpain 12)
- CBX7 (chromobox 7)
- CCKBR (cholecystokinin B receptor)
- DLG4 (discs large MAGUK scaffold protein 4)
- DNAJC10 (DnaJ heat shock protein family (Hsp40) member C10)
- EED (embryonic ectoderm development)
- ENPP5 (ectonucleotide pyrophosphatase/phosphodiesterase family member 5)
- ERI1 (exoribonuclease 1)
- ESM1 (endothelial cell specific molecule 1)
- FBN2 (fibrillin 2)
- FBXW2 (F-box and WD repeat domain containing 2)
- FURIN (furin, paired basic amino acid cleaving enzyme)
- GPR143 (G protein-coupled receptor 143)
- HCN3 (hyperpolarization activated cyclic nucleotide gated potassium channel 3)
- HNF4G (hepatocyte nuclear factor 4 gamma)
- INSM2 (INSM transcriptional repressor 2)
- IRF8 (interferon regulatory factor 8)
- KCNJ2 (potassium inwardly rectifying channel subfamily J member 2)
- KRT24 (keratin 24)
- MEF2A (myocyte enhancer factor 2A)
- MLKL (mixed lineage kinase domain like pseudokinase)
- MYCBP2 (MYC binding protein 2)
- NQO1 (NAD(P)H quinone dehydrogenase 1)
- NTRK3 (neurotrophic receptor tyrosine kinase 3)
- PDE6B (phosphodiesterase 6B)
- PHLPP1 (PH domain and leucine rich repeat protein phosphatase 1)
- PIK3R1 (phosphoinositide-3-kinase regulatory subunit 1)
- PNPT1 (polyribonucleotide nucleotidyltransferase 1)
- POLR3G (RNA polymerase III subunit G)
- PPP2CA (protein phosphatase 2 catalytic subunit alpha)
- PPP2R2A (protein phosphatase 2 regulatory subunit Balpha)
- PRKDC (protein kinase, DNA-activated, catalytic subunit)
- PTBP3 (polypyrimidine tract binding protein 3)
- PURA (purine rich element binding protein A)
- RAB17 (RAB17, member RAS oncogene family)
- RAC3 (Rac family small GTPase 3)
- RASGEF1C (RasGEF domain family member 1C)
- RBP2 (retinol binding protein 2)
- RBPJ (recombination signal binding protein for immunoglobulin kappa J region)
- RGL4 (ral guanine nucleotide dissociation stimulator like 4)
- RGS1 (regulator of G protein signaling 1)
- RIPK1 (receptor interacting serine/threonine kinase 1)
- RNASE4 (ribonuclease A family member 4)
- RNF146 (ring finger protein 146)
- SEMA5A (semaphorin 5A)
- SGPP1 (sphingosine-1-phosphate phosphatase 1)
- SLC22A13 (solute carrier family 22 member 13)
- SNAPIN (SNAP associated protein)
- SPR (sepiapterin reductase)
- SPSB1 (splA/ryanodine receptor domain and SOCS box containing 1)
- ST8SIA2 (ST8 alpha-N-acetyl-neuraminide alpha-2,8-sialyltransferase 2)
- TACC3 (transforming acidic coiled-coil containing protein 3)
- TPO (thyroid peroxidase)
- TRUB2 (TruB pseudouridine synthase family member 2)
- TSHZ1 (teashirt zinc finger homeobox 1)
- TUBB (tubulin beta class I)
- TULP3 (TUB like protein 3)
- UBE2D3 (ubiquitin conjugating enzyme E2 D3)
- UVRAG (UV radiation resistance associated)
- ZNF714 (zinc finger protein 714)
- ZNRF2 (zinc and ring finger 2)

Fitness decreased (234):
ABRAXAS1 ACO2 ACSL6 ADORA2A-AS1 ADSL AKR1B10 ALDH3B1 AP2S1 AP3M1 ARID1B ARL16 ARSD ATAD3C ATP6V1B2 BCL2L1 BCR BEND2 BST1 BTN2A3P C1orf167 C2orf15 C6orf132 CA5B CAMKK2 CAND1
CARS1 CASP8AP2 CCDC198 CCNA2 CCNK CDC5L CDCA8 CDK2 CFLAR CHRNA5 CKAP5 COA8 COPB2 COPE COPS5 COQ10B COX7A1 CTR9 CWC22 DCAF16 DHX33 DMC1 DNAJA3 DNAJB13 DTWD2
EEF1A1 EFCAB3 EGFEM1P EIF2S2 EIF4A1 EIF4E ELMOD1 ENSA EPCIP EPRS1 ERLIN2 ESPL1 FAM177A1 FAM20A FBXO5 FBXW7 FUS GAREM2 GJA4 GLYCTK GNB4 GPN3 GPS1 H4C11 H4C12
HACD3 HES4 HNF1B HNRNPA1 HNRNPA1L2 HNRNPA1P10 HNRNPK HSCB IGFBP5 ILF3 INE2 IPO9 IQCC IRF2BPL KITLG KLHL27 KLK11 L1TD1 LEO1 LIN28A LIN52 LINC00102 LLPH LOC100129518 LOC100131257
LOC100294362 LOC100506499 LOC100507079 LOC256880 LOC283299 LOC285819 LOC389834 LOC440700 LOC440704 LOC729732 LRCH4 MASTL MAX MCM2 MCMDC2 MCOLN2 MECR MICOS10 MRI1 NAA16 NAIP NAPG NDUFAF1 NR4A3 NUP153
NUP160 NUP205 NUP98 NXF1 OGT PABIR3 PAFAH1B1 PAK2 PARVA PAX8 PDP2 PHC3 PI4KA PI4KAP1 PI4KAP2 POLE2 POLR2A POLR2C POM121C PPM1B PRDX1 PRPF3 PRPF38B PRPF6 PRPF8
PRXL2A PSMA4 PSMA7 PSMB1 PSMC2 PSMC4 PSMC5 PSMD12 PSMD2 PSMD8 PTCD1 PTPN14 PTPRC PUF60 QARS QPRT RAB27A RAC1 RANBP2 RBM26-AS1 RBMX RBMXL1 RFPL1S RHOT2 RMC1
RPAP1 RPS12 RTL10 RUBCN RUNDC1 SCIN SEM1 SF3B1 SGPL1 SGSM1 SKA2 SLC23A1 SLC35B1 SLC39A7 SLC3A2 SNW1 SOD1 SON SPINK1 SPOCK3 SRP19 SRSF1 SRSF10 SSRP1 SSTR1
STON2 SUPT16H SUPT6H TAF8 TCTN1 TIPE3 TONSL TOPBP1 TSIX TTPA TUBGCP3 TUBGCP4 UBA1 UBC USPL1 UTP14C UTP23 VPS28 WARS1 WDR82 XIST YARS2 ZCCHC9 ZFP90 ZG16
ZHX3 ZNF136 ZNF137P ZNF204P ZNF44 ZNF561 ZNF658 ZNF658B ZNF829
